PMC8113295-204 2021 3024 MOESM2 ESM.xlsx-up DEGs H9-Gene ID
Homo sapiens, Enrichr library Rummagene signatures

Study: PMC8113295
Set type: gene sets mined from supplementary tables of open-access papers
Resource: https://rummagene.com/

Labelled up (494):
A2M, AASDHPPT, ABCA8, ABCB1, ABCB11, ABCG1, ABHD6, ACE, ACHE, ACOX1, ACTG2, ACTN2, ADAMTS5, ADCY1, ADGRG1, ADGRG3, AHRR, AIFM2, AKR1C1, AKR1C2, AKR1C3, AKR1C4, ALDOC, AMIGO1, AMIGO2,
AMY1A, AMY1B, AMY1C, AMY2A, AMY2B, ANXA1, ANXA2, ANXA2P2, APBA1, APLP1, APOE, APP, ARHGEF12, ARHGEF2, ARHGEF9, ARID5B, ARIH1, ASAH1, ASCL1, ASGR1, ASNS, ATP1B1, ATP2C1, ATP6AP1, ATP6V1D,
AXL, B3GAT1, B4GALT5, BBC3, BBOX1, BDNF, BHLHE40, BLCAP, BNIP3L, BUB1B-PAK6, C1R, CA2, CACNA1B, CALCOCO1, CAMK2B, CAMSAP2, CARMIL1, CASK, CBR1, CBX4, CCDC92, CCL2, CCNA1, CCNG2, CCNH,
CD163, CD44, CD8A, CDH10, CDH11, CDH6, CDH7, CDH8, CDK5, CFAP221, CFLAR, CHAC1, CHIC2, CHMP2B, CHRNA4, CHRNB2, CLEC4A, CLK1, CLPX, CLTC, CLU, CNN1, CNOT4, CNTN1, COL16A1,
COL1A1, COL1A2, COL5A1, COL5A2, CREBRF, CREG1, CRIM1, CRY1, CRYAB, CSF1, CSNK1A1, CSRNP1, CSRP1, CTNND1, CTSB, CTSS, CTTNBP2, CXCL12, CXCR4, CYB561, CYP1A1, CYP26B1, CYP2D6, CYP2D7, CYP2E1,
CYP51A1, DACH1, DCX, DDC, DEPTOR, DLG4, DMTF1, DMTN, DNAJB6, DNAJB9, DNM1, DPP10, DRD2, DSP, DUSP1, DUSP4, DUSP6, DYNLT3, EBF1, EBF3, EDNRB, EEF1A2, EFNA1, EGF, EGFL6,
ELAVL1, ELAVL3, ELMOD1, EMP1, ENO2, EPHA8, EPHB6, EPHX1, EPS15, ERO1B, ETV1, FAM229B, FBXO11, FBXO32, FCHO1, FIG4, FLRT2, FLRT3, FNDC4, FOXA1, FOXO3, FTH1, FUT1, GAA, GABARAPL1,
GABARAPL3, GABBR1, GABRA2, GABRB3, GAD1, GAD2, GAP43, GARRE1, GAS2, GATA2, GCHFR, GDNF, GDPD5, GFOD1, GLIS3, GLRX, GMIP, GNAI1, GNAI3, GNAL, GNAO1, GNAQ, GNB1, GNB5, GOLGA2,
GPC1, GRB14, GRIA2, GRIA3, GRIK4, GRIK5, GRIN1, GRIN2B, GRIN2D, GRWD1, GSK3B, GSN, HDAC6, HERPUD1, HK1, HMGCR, HMGCS1, HSPA13, HSPB8, ID2, IER3, IFI44, IFIT3, IFNAR1, IGFBP3,
IGFBP6, IL13RA2, INA, INPP1, INPP4B, IRAK2, ISL1, ITFG1, ITGA11, ITGB5, JAK1, JAK2, JUN, JUNB, KAT2B, KCNA1, KCNF1, KCNK1, KCNK4, KCNK9, KCNQ3, KHDRBS3, KLF6, KLHL24, KRT17,
L1CAM, LEFTY2, LGALS1, LGALS8, LHX2, LMO1, LOXL1, LPAR2, LRRC3B, LRRFIP2, LUM, LYNX1, LYNX1-SLURP2, MAFF, MAGI1, MAL2, MAOA, MAOB, MAP1LC3A, MAP1LC3B, MAP1LC3B2, MAP2, MAP6, MAPK13, MAPK9,
MAPT, MARCKS, MAST2, MBNL2, MBTPS1, MED21, MEF2C, MLLT11, MORF4L2, MSMO1, MT3, MVP, MYCBP2, MYL9, NCAM1, NCAN, NDRG1, NEFL, NIPSNAP3A, NIPSNAP3B, NLGN1, NOL3, NOS1, NPDC1, NPEPL1,
NPTX1, NPTX2, NQO1, NR3C1, NR4A2, NR4A3, NRP1, NRXN1, NSG1, NTRK3, NUDCD3, OLFML2A, ONECUT1, P2RX3, P4HTM, PAFAH1B1, PAK6, PALMD, PANK3, PAPPA, PCMT1, PDGFB, PDK4, PEG10, PEX3,
PFKFB4, PFKP, PHLDA1, PIK3CA, PINK1, PIP4K2B, PLA2G7, PLAU, PLCXD2, PLP2, PLPPR4, PLSCR3, POU4F2, PPARGC1A, PPIC, PPP1R13B, PPP1R17, PRAF2, PRKACB, PRKCA, PRKCB, PRKCD, PRKCZ, PRKN, PRNP,
PROC, PRPH, PRR7, PRUNE1, PRUNE2, PSAP, PSENEN, PSMB9, PTEN, PTGS2, PTPRK, PTPRM, PVR, RAB11FIP2, RAB1A, RAB31, RAB3B, RAPGEF2, RARA, RASSF5, RBFOX3, RBM20, RBM6, RBX1, REEP5,
RELB, RELN, RET, RGCC, RNPC3, ROBO1, ROPN1L, RRAGA, RTN2, RUFY3, RUNX1, S100A16, S100B, SAMHD1, SAT1, SCN2A, SCN3A, SCN9A, SEC62, SEMA3A, SEMA3C, SEMA6A, SEPHS2, SGCB, SGK1,
SH3BP5, SHB, SIRT3, SLC10A4, SLC16A7, SLC17A6, SLC1A2, SLC1A3, SLC25A14, SLC25A27, SLC25A4, SLC27A1, SLC2A14, SLC2A3, SLC2A6, SLC8A1, SLIT2, SLITRK1, SNAP25, SNCA, SNURF, SOX4, SOX9, SPAG4, SPEN,
SPP1, SPTAN1, SPTSSB, SQSTM1, SRD5A1, SSBP2, SST, ST3GAL5, ST7, STC1, STMN2, STX1A, STX4, STXBP1, SULF1, SV2A, SYN1, SYNGR3, SYP, SYT1, SYT4, TAGLN, TAPBP, TARBP1, TBC1D30,
TBC1D9B, TCEA2, TCF4, TERF2IP, TESK1, TF, TGFB1, TGFB2, TH, THEM4, THY1, TIMP2, TIMP3, TM2D2, TMED7, TMED7-TICAM2, TNC, TNFRSF21, TNFRSF9, TP53BP1, TPM1, TRAK2, TRAPPC3, TRIB1, TRIB3,
TRIM2, TSC22D3, TTYH1, TUBA1A, TUBB2A, VAMP2, VAPB, VAT1, VCAM1, VKORC1, VMO1, WFDC2, WNT4, WNT7B, XKR4, ZFAND2A, ZMIZ1, ZNF185, ZNF274
